Gene list: Mental impairment
Species: Homo sapiens
Database: Enrichr library DisGeNET
Set type: genes associated with a disease
Resource: https://www.disgenet.org

Genes (180):
AASS, ADAMTSL4, ADD3, AFF2, AGPAT2, AKT1, ALG12, ALG2, ALG9, AP5Z1, APTX, ARG1, ATR, ATRIP, ATXN1, AUH, B3GALNT2, BBIP1, BBS10, BBS12, BBS5, BIVM-ERCC5, BLTP1, BRAF, BSCL2,
CACNA1G, CCDC78, CENPE, CEP152, CHL1, CLCF1, CLMP, COASY, COL3A1, COL5A1, CPAP, CRLF1, CTDP1, DDB2, DGUOK, DLG3, DMD, DNAJC6, DOLK, DSTYK, DYRK1A, ERCC2, ERCC3, ERCC4, ERCC5,
ERF, FA2H, FAS, FBN1, FGD1, FGFR3, FKRP, FKTN, FLNA, FMR1, FMR1-IT1, GBA2, GBE1, GDF5, GJB2, GJC2, GLA, GM2A, GMPPB, GNAS, GRID2, HRAS, HTC2, INSR, ITGA7,
KATNB1, KCNT1, KLLN, LAGE3, LAMA2, LAMP2, LARGE1, LTBP4, LZTFL1, MAG, MAOA, MARS2, MEF2C, METTL23, MPDU1, MT-ND5, MT-TF, MT-TH, MT-TK, MT-TL1, MT-TP, MT-TQ, MT-TS1, MT-TS2, MTFMT,
MTO1, MTOR, NAGA, NAGS, NEXMIF, NFIA, NOS3, NPC1, NPHP1, NR4A2, NUP107, OCRL, OPA3, OSGEP, PCNT, PEX1, PEX10, PEX11B, PEX12, PEX13, PEX14, PEX16, PEX19, PEX2, PEX26,
PEX3, PEX5, PEX6, PGM3, PIK3CA, PITX3, PLK4, POLG, POMGNT1, POMK, POMT1, POMT2, PORCN, PTEN, PTPN22, RBBP8, RIN2, ROBO3, SCN8A, SDCCAG8, SDHA, SDHAF1, SDHB, SDHC, SDHD,
SEC23B, SEC61A1, SKIC3, SLC18A2, SMC1A, SMC3, SOST, SPG11, SPR, SPTBN2, TAFA2, TBL1XR1, TMEM240, TP53RK, TPRKB, TRAIP, TSC1, TSC2, TSFM, TTC19, TTC8, TWNK, UBA1, VCX, VPS37A,
WDR73, XPA, XPC, XRCC4, ZFYVE26
